# Homologous wasting disease

Organism: Homo sapiens
Source: Enrichr library Rare Diseases GeneRIF ARCHS4 Predictions
Set type: genes associated with a disease
Resource: https://www.ncbi.nlm.nih.gov/gene/about-generif

Genes (200):
ABTB1, ACSL1, ADA2, ADAM8, ADCY7, ADGRE2, ADGRE5, ADORA2A, AKNA, ALOX5, AMPD3, AOAH, AP5B1, APBB1IP, APOBR, APOL3, AQP9, ARAP1, ARHGAP25, ARHGAP27, ARHGAP30, ARHGAP4, ARHGAP45, ARHGAP9, ARPC1B,
ARRB2, B2M, BCL3, C3AR1, C5AR1, CASP1, CASP4, CASP5, CCR1, CCR5, CD274, CD4, CD48, CD53, CD68, CDC42SE1, CFP, CLEC4E, CORO1A, CSF2RB, CSK, CTSS, CTSZ, CYBA, CYBB,
CYTH1, CYTH4, DHX58, DOCK2, DPEP2, EFHD2, EHD1, ELF4, EMILIN2, EPSTI1, EVI2B, FCER1G, FCGRT, FERMT3, FGR, FMNL1, GBP2, GMIP, GNAI2, GPR132, GPR84, GPSM3, GRN, HCK, HCLS1,
HELZ2, HK3, HLA-A, HLA-B, HLA-C, HLA-DRB1, HLA-E, ICAM1, IFI30, IFNGR2, IL10RA, IL17RA, IL6R, IRF1, IRF5, IRF7, IRF9, ISG20, ITGAX, JAK3, LAPTM5, LCP1, LCP2, LGALS9, LILRA6,
LILRB1, LILRB2, LILRB3, LILRB4, LITAF, LRRC25, LSP1, LYN, MAN2B1, MGAT1, MOB3A, MPEG1, MX2, MYD88, MYO1F, MYO1G, MYO9B, NADK, NCF1, NCF1B, NCF1C, NCF2, NCF4, NCKAP1L, NFAM1,
NFKB1, NFKB2, NINJ1, NLRC5, NOD2, NPL, OAS2, OSCAR, PARP10, PARP12, PARP14, PARVG, PIK3AP1, PIK3CD, PIK3R5, PILRA, PLAUR, PLCB2, PLEKHO1, PLEKHO2, PPM1M, PPP1R18, PRKCD, PSTPIP1, PTAFR,
PTPN6, PTPRC, RAC2, RASSF5, RELB, RHOG, RIN3, RNF19B, RPS6KA1, RUNX3, SBNO2, SECTM1, SELPLG, SH3BP1, SIGLEC1, SIGLEC9, SIRPA, SLAMF7, SLC15A3, SLC43A2, SMAP2, SPI1, SQOR, STAT6, STX11,
STXBP2, TAP1, TBXAS1, TCIRG1, TGFB1, THEMIS2, TLR2, TLR8, TNFAIP2, TNFAIP8, TNFRSF14, TNFRSF1B, TNIP1, TRAF1, TRIM22, TRIM25, TYMP, TYROBP, UNC93B1, VASP, VAV1, VSIR, WAS, WIPF1, ZC3H12A
